NFE2L2 (NFE2 like bZIP transcription factor 2) (part 6 of 6)
Homo sapiens, UniBind robust binding sites

Method: ChIP-seq peaks with a well-placed motif match, within 1000 bases of a transcription start site; from most of the collection's experiments

Genes with a site, most supported first, continued:
TM4SF19, ENSG00000273331, UBXN7-AS1, RNF168, NRROS, ENSG00000288990, PAK2, SENP5, ENSG00000289446, MELTF-AS1, DLG1, DLG1-AS1, RUBCN, LRCH3, DRC9, RPL35A, LMLN, ENSG00000226435, ZNF141, ENSG00000248564, ENSG00000251535, AC079140.6, PCGF3, TMEM175, GAK,
IDUA, FGFRL1, CTBP1, CTBP1-DT, MAEA, AC078852.1, FAM53A, SLBP, TACC3, TMEM129, NSD2, POLN, HAUS3, ENSG00000290263, MXD4, ENSG00000249673, HTT, HTT-AS, DOK7, ADRA2C, TMEM128, ENSG00000289032, LYAR, ZBTB49, AC105415.1,
EVC, PPP2R2C, MAN2B2, LINC02481, S100P, ENSG00000279859, MRFAP1L1, BLOC1S4, KIAA0232, GRPEL1, AFAP1, LOC389199, RNA5SP152, FAM86KP, ENSG00000284648, RNA5SP155, LOC100129344, ENSG00000271544, LOC100422637, ENSG00000287778, FBXL5, ZBED11, ENSG00000288606, ENSG00000283219, LAP3,
PACRGL, ENSG00000289201, DHX15, CCDC149, LGI2, SEL1L3, TBC1D19, LOC124900179, AC068944.1, ENSG00000286212, PGCKA1, RELL1, PGM2, LINC01258, RNA5SP158, KLHL5, SMIM14, SMIM14-DT, PDS5A, RBM47, ENSG00000250906, RNA5SP160, LIMCH1, ENSG00000249216, TMEM33,
ENSG00000249771, SLC30A9, SHISA3, GUF1, COMMD8, LOC107986277, NFXL1, SLAIN2, SLC10A4, FRYL, DCUN1D4, USP46, USP46-DT, DANCR, LOC107986281, MIR4449, SNORA26, FIP1L1, ENSG00000282278, LNX1-AS2, SRD5A3, ENSG00000288695, CLOCK, ENSG00000272969, NMU,
RNU6-652P, CEP135, EXOC1-AS1, SRP72, ENSG00000289393, POLR2B, NOA1, AC013724.1, UBA6, UBA6-DT, LOC100419046, TMPRSS11F, ENAM-AS1, UTP3, GRSF1, ADAMTS3, ANKRD17-DT, RASSF6, CXCL5, ENSG00000287037, CXCL3, PPBPP2, MTHFD2L, AC093677.2, USO1,
NAAA, SDAD1, NUP54, ENSG00000286074, SCARB2, FAM47E, STBD1, ENSG00000289515, SOWAHB, CCNI, ENSG00000289496, CNOT6L, ENSG00000289379, FRAS1, AC112253.1, BMP2K, BMP2K-DT, PAQR3, ENSG00000249307, ANTXR2, FGF5, PRKG2, PRKG2-AS1, RASGEF1B, HNRNPD,
ENSG00000272677, THAP9, THAP9-AS1, COPS4, COQ2, HPSE, ABRAXAS1, NKX6-1, WDFY3-AS2, PTPN13, HSD17B11, PKD2, AC131944.1, ENSG00000289034, PPM1K, PPM1K-DT, HERC5, TIGD2, GPRIN3, SNCA, SNCA-AS1, ATOH1, PDLIM5, RAP1GDS1, ENSG00000214559,
ENSG00000289532, ADH5, LOC100507053, MTTP, TRMT10A, SLC39A8, MANBA, SLC9B1, SLC9B2, CENPE, AC004069.1, GSTCD, INTS12, TBCK, AIMP1, CYP2U1, RPL34, RPL34-DT, SEC24B, SEC24B-AS1, MCUB, PLA2G12A, GAR1, GAR1-DT, LOC105377366,
ENSG00000288685, FAM241A, AP1AR, ENSG00000260526, ZGRF1, LARP7, UGT8, METTL14, METTL14-DT, ARLN, PDE5A, LINC02502, ANXA5, BLTP1, LOC124900774, ENSG00000251526, MFSD8, ABHD18, LINC02615, SCLT1, C4orf33, ENSG00000288785, NDUFC1, NAA15, RAB33B,
RAB33B-AS1, AC112236.2, MGST2, MAML3, ENSG00000196951, TBC1D9, ENSG00000273472, NOAZFP, LINC02432, ENSG00000245112, GUSBP5, HHIP, HHIP-AS1, RN7SKP235, ANAPC10, ABCE1, ENSG00000285713, ENSG00000151611, LSM6, SLC10A7, ENSG00000288998, EDNRA, TMEM184C, ENSG00000251298, PRMT9,
ARHGAP10, DCLK2, RPS3A, FBXW7, MIR4453HG, MIR4453, RPS14P6, TMEM154, MND1, FGA, NPY2R, ENSG00000250538, LOC105377503, ENSG00000287226, NUDT19P5, LOC101928007, NAF1, NPY5R, KLHL2, TMEM192, PALLD, AC080188.1, CBR4, ENSG00000251445, ENSG00000198948,
GALNT7, GALNT7-DT, HMGB2, ENSG00000288728, AC093849.3, AC012055.1, FBXO8, CEP44, HPGD, ENSG00000251584, LOC100419741, SPATA4, AGA, ENSG00000250636, WWC2, WWC2-AS2, WWC2-AS1, ING2, STOX2, ENSG00000271538, CASP3, PRIMPOL, AC084871.1, MIR3945HG, AC093824.2,
UFSP2, CFAP96, CCDC110, ENSG00000249679, CYP4V2, FLJ38576, AC107050.1, FAT1, ENSG00000250666, ENSG00000260774, ENSG00000248925, PDCD6, PDCD6-AHRR, AHRR, CEP72, ENSG00000249650, ZDHHC11B, LOC124906471, ZDHHC11, CLPTM1L, ENSG00000286388, ENSG00000271119, ENSG00000291055, MRPL36, NDUFS6,
NSUN2, SRD5A1, LINC02236, AC122710.1, CFAP90, AC116361.1, ENSG00000251549, SEMA5A, SNHG18, CCT5, ATPSCKMT, ENSG00000271980, CMBL, ROPN1L, ENSG00000250600, LINC02212, LINC02213, ENSG00000250106, DNAH5-AS1, DNAH5, RETREG1-AS1, AC022113.1, MYO10, BASP1, BASP1-AS1,
AC106744.2, RPL19P11, C5orf22, DROSHA, ZFR, NPR3, LOC124900637, TARS1, ENSG00000249572, ADAMTS12, SLC45A2, ENSG00000250767, SKP2, LMBRD2, NIPBL, NIPBL-DT, EGFLAM-AS4, ENSG00000250629, OSMR, ENSG00000249740, RICTOR, ENSG00000289196, CARD6, PLCXD3, FBXO4,
ITGA2, ITGA2-AS1, MOCS2, MOCS2-DT, ENSG00000249069, CCNO, CCNO-DT, AC008914.1, ANKRD55, SETD9, AC008937.1, LOC101928505, PDE4D-AS1, LINC02057, DIMT1, IPO11, AC122707.1, RNF180, SREK1IP1, CWC27, ADAMTS6, PPWD1, CENPK, TRIM23, TRAPPC13,
SHLD3, NLN, SGTB, ENSG00000229666, AC093523.1, CCNB1, AC010273.2, KGD4, AK6, RAD17, TAF9, MARVELD2, OCLN, BDP1, AC093278.2, FCHO2, ENSG00000272081, LOC340090, FOXD1, BTF3, ENSG00000272525, ANKRA2, UTP15, ARHGEF28, FAM169A,
ENSG00000271714, CERT1, F2R, ENSG00000225407, F2RL1, AGGF1, ENSG00000285000, ZBED3, ZBED3-AS1, PDE8B, WDR41, TBCA, AP3B1, LHFPL2, ARSB, JMY, LOC124901013, TENT2, MTX3, FAM151B, FAM151B-DT, ZCCHC9, CKMT2-AS1, AC026726.1, ENSG00000205464,
XRCC4, TMEM167A, EDIL3, EDIL3-DT, COX7C, MIR4280, ENSG00000245526, MEF2C, POLR3G, MBLAC2, NR2F1, MCTP1, RFESD, RHOBTB3, ENSG00000250362, AC008592.2, MIR583HG, AC099509.2, AC020900.1, ERAP1, LNPEP, RIOK2, AC008883.3, RGMB-AS1, NUDT12,
LOC105379109, AC024587.2, ENSG00000272523, ENSG00000289260, FER, MAN2A1, TMEM232, SLC25A46, TSLP, EPB41L4A-DT, APC, SRP19, AC094104.1, LOC105379130, ENSG00000251118, COMMD10, ENSG00000271918, AC018752.1, SEMA6A, SEMA6A-AS2, PRR16, LOX, ENSG00000242814, LINC02240, ALDH7A1,
LMNB1, AC011416.3, MEGF10, MEGF10-DT, PRRC1, ENSG00000250329, ENSG00000249312, CDC42SE2, RAPGEF6, FNIP1, ENSG00000273217, ENSG00000279584, PDLIM4, SLC22A5, MIR3936HG, TH2LCRR, ENSG00000230612, CCNI2, SEPTIN8, SOWAHA, GDF9, UQCRQ, LEAP2, AFF4, AFF4-DT,
HSPA4, ENSG00000279691, C5orf15, TCF7, PPP2CA, MIR3661, ENSG00000272772, CDKL3, UBE2B, ENSG00000273345, TXNDC15, PITX1-AS1, MACROH2A1, AC026691.1, LOC107986453, ENSG00000164616, TGFBI, SMAD5, ENSG00000275646, ENSG00000277524, KLHL3, FAM13B, ENSG00000246323, BRD8, KIF20A,
ENSG00000120709, CDC25C, KDM3B, ENSG00000289267, CTNNA1-AS1, LRRTM2, SIL1, SPATA24, CXXC5-AS1, NRG2, ENSG00000254363, CYSTM1, SRA1, ZMAT2, ENSG00000288892, PCDHB5, ENSG00000262096, PCDHGC5, DIAPH1-AS1, RELL2, FCHSD1, PCDH1, FGF1, PRELID2, SH3RF2,
GRXCR2, LARS1, AC011373.1, ADRB2, PCYOX1L, ENSG00000253618, MIR378A, PDGFRB, CAMK2A, RPS14, NDST1, RBM22, SMIM3, GPX3, ENSG00000289970, CCDC69, GM2A, GLRA1, LINC01470, SAP30L, SAP30L-AS1, GEMIN5, MRPL22, SGCD, THG1L,
UBLCP1, ENSG00000288764, AC008703.1, PWWP2A, CCNJL, ZBED8, PTTG1, GABRG2, CCNG1, MAT2B, INSYN2B, LINC01366, ENSG00000288615, FGF18, FBXW11, ENSG00000288799, UBTD2, DUSP1, ENSG00000290019, AC110011.1, ERGIC1, ENSG00000289493, NSG2, LINC01411, MSX2,
DRD1, ENSG00000289731, ENSG00000290935, ENSG00000280139, CDHR2, TSPAN17, UIMC1, NSD1, LMAN2, TMED9, B4GALT7, N4BP3, ZNF354A, ZNF879, HMGB3P22, MAML1, MGAT4B, MRNIP, MRNIP-DT, TBC1D9B, GFPT2, CNOT6, ENSG00000280161, FOXO1B, TRIM7,
AC008443.4, AC008443.9, SNORD96A, TRIM52, ENSG00000248275, DUSP22, ENSG00000287265, FOXF2, MIR6720, FOXC1, SERPINB1, ENSG00000230438, SERPINB9, SERPINB6, ENSG00000274855, RIPK1, ENSG00000272277, BPHL, TUBB2A, PSMG4, FAM50B, AL138831.2, ENSG00000288904, PRP4K, AL138831.1,
KU-MEL-3, CDYL, CDYL-AS1, RPP40, FARS2, LYRM4, ENSG00000279368, AL031123.2, AL031123.5, ENSG00000288860, AL139095.5, RIOK1, CAGE1, DSP, DSP-AS1, SNRNP48, TXNDC5, EEF1E1, LOC105374910, ENSG00000265818, SLC35B3, ENSG00000285219, AL138885.2, AL138885.3, GCNT2P1,
TMEM14B, TMEM14B-DT, ENSG00000272162, SYCP2L, ELOVL2, ELOVL2-AS1, PAGE4P1, AL445430.2, TMEM170B, ADTRP, AL022724.2, PHACTR1, LOC100130357, ENSG00000145979, ENSG00000289257, ENSG00000237786, SIRT5, RNF182, ENSG00000285639, AL353152.2, RN7SL332P, ENSG00000287626, ENSG00000232947, RBM24, ENSG00000287559,
FAM8A1, ENSG00000286885, KIF13A, NHLRC1, KDM1B, RNU6-263P, CDKAL1, AL033539.1, DCDC2, KAAG1, GMNN, ASS1P1, ENSG00000262400, H2BC1, H2AC1, TRIM38, LINC02980, ENSG00000224447, H1-1, H4C2, H3C3, H1-2, HFE, H2BC5, ENSG00000289117,
H2BC6, ENSG00000283064, H2AC7, H2BC7, ENSG00000282988, H4C5, H4C6, H2AC10P, H2BC10, ENSG00000290789, LOC101928743, BTN3A2, BTN3A3, ENSG00000290055, HMGN4, LOC105374988, LINC00240, ENSG00000287966, H2BC12, MIR3143, H2AC12, ZNF204P, ZNF391, ZNF184, AL021918.5,
LINC01012, H2BC13, H2AC13, H1-5, H3C12, H2BC17, H2AC17, AL358933.1, ZSCAN16-AS1, ZSCAN9, ZKSCAN4, ZSCAN26, ENSG00000276302, PGBD1, ZKSCAN3, ZSCAN12, ENSG00000286819, Z98745.2, GPX5, ENSG00000225173, LINC01623, RN7SL471P, ZNF311, OR2B3, MAS1L,
HLA-F-AS1, ENSG00000227758, ENSG00000273340, AL645939.5, POLR1H, POLR1HASP, ENSG00000278773, TRIM39, HCG18, ENSG00000270604, RPP21, ABCF1, ENSG00000290047, PPP1R10, MRPS18B, ATAT1, IER3, HCG20, ENSG00000237775, VARS2, MUCL3, SFTA2, ENSG00000233529, MUC22, PSORS1C1,
MICA-AS1, MICA, ENSG00000288587, LINC01149, MICB, MICB-DT, DDX39B, SNORD84, ATP6V1G2-DDX39B, NCR3, PRRC2A, ENSG00000289375, APOM, BAG6, C6orf47, CSNK2B, LY6G5C, MSH5, MSH5-SAPCD1, LSM2, HSPA1A, HSPA1L, SNORD48, SNHG32, SNORD52,
EHMT2, SKIC2, NELFE, ENSG00000286974, ATF6B, GPSM3, ENSG00000225914, TAP1, PSMB9, RPL32P1, HLA-DPA1, SLC39A7, RXRB, MIR219A1, VPS52, RPS18, ENSG00000289100, ZBTB22, DAXX, BAK1, LINC00336, LEMD2, KRT18P9, MIR6835, NUDT3,
PACSIN1, ANKS1A, DEF6, FANCE, BRPF3, STK38, ENSG00000287891, PPIL1, PI16, FGD2, ENSG00000286672, MIR4462, ZFAND3, DNAH8, ENSG00000236355, SAYSD1, TUBBP9, ENSG00000237947, UNC5CL, TREML2, LINC01276, FOXP4, FOXP4-AS1, TFEB, ENSG00000124593,
FRS3, PRICKLE4, TOMM6, USP49, ENSG00000223946, CCND3, TAF8, MRPS10, BICRAL, RPL7L1, PEX39, PEX6, MRPL2, KLC4, ENSG00000272170, SRF, CUL9, DNPH1, TTBK1, CRIP3, ZNF318, ENSG00000287055, TJAP1, POLR1C, LRRC73,
LOC124901321, SCIRT, NFKBIE, CDC5L, RUNX2, ENSG00000271857, RPL36P10, CD2AP, ENSG00000270761, ENSG00000164393, C6orf141, CRISP1, MCM3, PAQR8, TRAM2, TRAM2-AS1, CILK1, ELOVL5, KIAA1586, ZNF451, PRIM2, LINC00680, LOC101927293, ENSG00000283352, ENSG00000218048,
PHF3, ENSG00000227706, AL713998.4, LMBRD1, ENSG00000237643, FAM135A, FAM135A-AS1, SDHAF4, SMAP1, AL589935.3, KHDC1, ENSG00000290002, MTO1, ENSG00000229862, CDC50A, TMEM30A-DT, MYO6, LCA5, AL391840.3, ENSG00000279659, ELOVL4, LOC124901351, TPBG, ENSG00000286875, ENSG00000287294,
NT5E, SNX14, ZNF292, LOC124901355, ENSG00000111850, ENSG00000213204, CFAP206, AKIRIN2, LOC124901358, ENSG00000280277, ENSG00000289931, PM20D2, PM20D2-AS1, LYRM2, MDN1, EPHA7, ENSG00000289081, MANEA, MANEA-DT, UFL1, ENSG00000233797, GPR63, MMS22L, MIR2113HG, POU3F2,
COQ3, PNISR, ENSG00000228506, LIN28B, LIN28B-AS1, ENSG00000290011, POPDC3, ENSG00000284999, RTN4IP1, QRSL1, ENSG00000289020, CD24, PDSS2, ENSG00000272476, AFG1L, ENSG00000287044, ARMC2, SMPD2, PPIL6, MICAL1, ZBTB24, ZBTB24-DT, WASF1, CDC40, GTF3C6,
SLC60A2, SLC60A2-DT, TRAF3IP2, FYN-DT, TUBE1, FAM229B, KRT18P65, LINC02541, HS3ST5, NT5DC1, LOC124901385, TSPYL4, TSPYL1, ENSG00000234117, TRAPPC3L, CALHM5, KPNA5, DCBLD1, GOPC, CEP85L, ASF1A, MCM9, AL137009.1, TBC1D32, HSF2,
SERINC1, ENSG00000279114, LOC124901391, SMPDL3A, RNF217, RNF217-AS1, HDDC2, HEY2, HEY2-AS1, NCOA7, TRMT11, RNF146, BMPR1AP1, LAMA2, SAMD3, TMEM200A, MED23, ENPP3, ENPP1, CCN2, LINC01013, ENSG00000280155, STX7, ENSG00000223586, ENSG00000220378,
LINC03002, MYB, ENSG00000236703, AL049552.1, LOC124901407, LOC124901408, AL023284.4, MAP7, MAP7-AS1, PEX7, ENSG00000220412, TNFAIP3, PERP, ARFGEF3, ABRACL, HECA, ENSG00000272446, TXLNB, CITED2, ENSG00000232618, AIG1, ENSG00000229017, PHACTR2, PLAGL1, EPM2A,
AL023806.1, FBXO30, EPM2A-DT, AL138916.2, STXBP5, AL033504.1, LOC124901426, TAB2, GINM1, NUP43, PCMT1, LRP11, RAET1E-AS1, RAET1G, ULBP1, AL450344.3, ENSG00000218996, ZBTB2, DCPH1, RMND1, LINC02840, FBXO5, AL080276.2, MTRF1L, CNKSR3,
ENSG00000288520, MIR1273C, TIAM2, TFB1M, AL355297.2, MIR4466, SERAC1, GTF2H5, TMEM181, SYTL3, AMZ2P2, AL627422.2, SOD2, ACAT2, SOD2-OT1, MRPL18, TCP1, IGF2R, SLC22A2, SLC22A3, ENSG00000274903, LOC112267969, AL139393.2, AGPAT4, PACRG,
PRKN, QKI, ENSG00000270419, AL450345.1, RNU6-730P, ENSG00000112541, LINC00602, LOC107986669, SFT2D1, LOC100289495, CEP43, Z94721.1, ENSG00000272980, Z94721.3, AL121935.2, LINC01558, AL606970.2, AL136129.1, ENSG00000223485, ENSG00000226445, LINC00242, TBP, ENSG00000249852, PDGFA-DT, PRKAR1B-AS1,
COX19, AC073957.1, GPER1, TMEM184A, NUDT1, CHST12, CARD11, SDK1-AS1, ENSG00000287541, RADIL, WIPI2, TNRC18, ENSG00000290091, MIR589, FBXL18, FSCN1, AIMP2, PMS2, RNU6-218P, USP42, FAM220A, SMIM10L3, RAC1, KDELR2, LOC124901582,
ZNF316, LOC107986763, ENSG00000233108, ICA1, ENSG00000229970, ENSG00000244239, NXPH1, TMEM106B, VWDE, ARL4A, SOSTDC1, AHR, LOC101927609, ENSG00000283321, SNX13, ENSG00000279048, POLR1F, RPL21P75, MACC1-OT1, MACC1, GIRGL, ITGB8, SP8, DNAH11, CDCA7L,
STEAP1B-AS1, TOMM7, ENSG00000286703, SNORD93, HYCC1, NUP42, ENSG00000289109, SUMO2P14, GSDME, ENSG00000234999, CYCS, ENSG00000290106, NFE2L3, SNX10, ENSG00000286507, HOXA4, HOXA-AS3, HOXA10, HOXA10-HOXA9, HOXA11, HOXA11-AS, ENSG00000273961, ENSG00000276496, ENSG00000278334, HOXA13,
TAX1BP1, TAX1BP1-AS1, ENSG00000225264, DPY19L2P3, PLEKHA8, MTURN, LOC105375216, ENSG00000223419, AC004691.1, AQP1, PDE1C, AVL9, KBTBD2, NT5C3A, BBS9, ENSG00000228015, ENSG00000287249, DPY19L2P1, HERPUD2, HERPUD2-AS1, EEPD1, STARD3NL, ENSG00000231916, TRGV8, TRGV7,
VPS41, RALA, AC004837.4, LINC01449, GLI3, COA1, MRPS24, DBNL, ENSG00000288746, POLM, GCK, OGDH, H2AZ2, FASTKD4, ENSG00000290107, IGFBP3, ENSG00000224547, TNS3, AC020743.2, DDC-AS1, VOPP1, AC099681.2, ENSG00000249773, NIPSNAP2, SUMF2,
PHKG1, CHCHD2, LOC650226, ZNF107, ZNF138, ZNF273, ERV3-1, ENSG00000282381, ZNF92, ASL, CRCP, ENSG00000290090, ENSG00000177418, RPL35P5, RN7SL43P, SBDS, ENSG00000291153, PMS2P4, AUTS2, CT66, FZD9, BAZ1B, BCL7B, TBL2, MLXIPL,
ABHD11, CLDN4, METTL27, ELN-AS1, ENSG00000287815, GTF2I, ENSG00000242073, POM121C, HIP1, CCL24, RHBDD2, POR, MIR4651, SNORA14A, TMEM120A, SRRM3, ZP3, ENSG00000250778, CCDC146-AS1, GSAP, ENSG00000273341, PTPN12, RSBN1L, APTR, PHTF2,
TMEM60, MAGI2, GNAI1, AC003988.1, ENSG00000233491, CACNA2D1, PCLO, SEMA3D, STEAP2, STEAP2-AS1, CLDN12, ENSG00000273299, ANKIB1, KRIT1, ENSG00000285953, ENSG00000289027, GATAD1, TMBIM7P, FAM133B, AC000065.2, CDK6-AS1, GNGT1, TFPI2, ENSG00000234695, AC003092.1,
CASD1, PON2, PDK4, ENSG00000231170, RNU6-532P, DLX6, SDHAF3, BHLHA15, BRI3, TMEM130, ARPC1A, ENSG00000284292, LOC105375421, ATP5MF, ATP5MF-PTCD1, ZNF789, ZKSCAN5, ZNF655, ENSG00000272647, ZSCAN25, CYP3A5, CYP3A43, MIR93, MIR106B, TAF6,
CNPY4, MBLAC1, AC073842.2, MIR4658, GAL3ST4, STAG3, GPC2, PILRA, AC092849.2, NYAP1, AC092849.3, AGFG2, PCOLCE, PCOLCE-AS1, POP7, EPHB4, SLC12A9, SLC12A9-AS1, UFSP1, ACHE, TRIM56, SERPINE1, VGF, CLDN15, SH2B2,
ENSG00000290830, MIR5090, RNU6-1136P, NAPEPLD, PMPCB, DNAJC2, ENSG00000228393, KMT2E, ENSG00000239569, SRPK2, EFCAB10, AC005050.3, LOC105375440, LINC02577, PRKAR2B, ENSG00000243193, HBP1, DUS4L, COG5, DUS4L-BCAP29, NRCAM, GPR85, SMIM30, ENSG00000289630, LOC107986837,
MDFIC, ENSG00000243243, MET, CAPZA2, MIR6132, LSM8, LINC02476, TSPAN12, ING3, RNA5SP241, AASS, ENSG00000234418, IQUB, TMEM229A, AC006148.1, ENSG00000230820, ZNF800, ARF5, LRRC4, ENSG00000228700, RNA5SP242, RNA5SP243, CCDC136, FLNC, TNPO3,
TPI1P2, SMO, AHCYL2, STRIP2, LOC105375501, ENSG00000290319, KLHDC10, TMEM209, SSMEM1, CPA4, MEST, MKLN1-AS, EXOC4, LRGUK, AC008154.2, SLC35B4, BPGM, CALD1, AGBL3, AC083862.3, WDR91, SLC13A4, CHRM2, CREB3L2, CREB3L2-AS1,
ATP6V0A4, RNU6-1272P, IFT56, KLRG2, RNU1-58P, ADCK2, BRAF, MRPS33, TMEM178B, DENND11, MGAM2, TRBV13, TRBV27, ENSG00000288882, PRSS3P1, PRSS2, GSTK1, RN7SL535P, ENSG00000290816, ENSG00000286171, AC073140.2, RNY4, RNY3, RNY1, GHET1,
PDIA4, ZNF786, ZNF282, ZNF783, AC073314.1, KRABD3, ATP6V0E2, ATP6V0E2-AS1, LRRC61, REPIN1, LOC728743, LINC00996, KCNH2, ATG9B, CDK5, AC010973.2, TMUB1, GBX1, DRC11L, ABCF2, ABCF2-H2BK1, SMARCD3, NUB1, KMT2C, LINC01003,
LINC01287, PAXIP1, PAXIP1-DT, ENSG00000217825, AC099552.5, LOC105375594, EN2, EN2-DT, NOM1, DNAJB6, MIR5707, DYNC2I1, TDRP, AC100810.3, MIR3674, AC019257.9, AGPAT5, ENSG00000249898, FAM86B3P, PRAG1, AC087269.3, CLDN23, ENSG00000254367, RNU7-55P, PPP1R3B,
ENSG00000253887, MSRA, ENSG00000260093, AC034111.2, ENSG00000253695, PINX1, LOC101929269, MTMR9, AF131216.4, TDH-AS1, FAM167A, ENSG00000269954, AC069185.1, LONRF1, C8orf48, TUSC3, MICU3, ENSG00000289225, PDGFRL, MTUS1, PCM1, ASAH1, ENSG00000245281, NAT1, AC025062.3,
PSD3, LOC105379311, GFRA2, XPO7, FHIP2B, HR, HRURF, BMP1, AC037441.2, RHOBTB2, TNFRSF10B, ENSG00000253483, ENSG00000289461, RNU4-71P, NKX3-1, AC107373.2, NEFL, DOCK5, ENSG00000287185, PNMA2, PTK2B, EPHX2, MIR3622B, MIR3622A, ESCO2,
ZNF395, AC025871.2, FZD3, ENSG00000288735, DUSP4, LOC107986935, RBPMS, RBPMS-AS1, PPP2CB, TEX15, RNF122, LINC01605, AC124067.2, AC124067.4, AC137579.1, ZNF703, AP006545.3, AC084024.3, STAR, DDHD2, AC084024.4, PLPP5, LETM2, FGFR1, ENSG00000289104,
PLEKHA2, AC087518.1, ENSG00000253665, GINS4, ANK1, ENSG00000289514, ENSG00000271938, AP3M2, AC103724.3, IKBKB, IKBKB-DT, VDAC3, CHRNA6, FNTA, POMK, ENSG00000253884, ENSG00000255166, ENSG00000276685, ASNSP1, ENSG00000290028, RNU6-295P, ENSG00000289275, ENSG00000279881, ENSG00000253455, ENSG00000253702,
AC013701.2, AC064807.3, RB1CC1, NPBWR1, LINC02984, ATP6V1H, RGS20, TCEA1, LYPLA1, SOX17, LYN, RPS20, SNORD54, ENSG00000253603, RNU6-596P, CA8, RAB2A, ENSG00000251396, CHD7, CLVS1, AC091173.1, ENSG00000254119, ENSG00000254120, GGH, MTFR1,
CRH, MYBL1, VCPIP1, C8orf44-SGK3, CSPP1, COPS5, AC021321.2, ENSG00000247570, NCOA2, LINC03020, MSC, RDH10, RPL7, AC111149.2, RN7SL760P, UBE2W, ENSG00000258677, ENSG00000286113, LY96, CASC9, HEY1, LINC01607, MRPS28, ZBTB10, AC009812.1,
ZNF704, ZFAND1, SNX16, LINC02235, LRRCC1, RBIS, CA13, ENSG00000258256, CA2, ENSG00000253549, RMDN1, CPNE3, DCAF4L2, RIPK2, NBN, ENSG00000253394, ENSG00000254182, PIP4P2, FLJ46284, ENSG00000275386, GEM, ESRP1, INTS8, CCNE2, UQCRB,
UQCRB-AS1, CPQ, NIPAL2, KCNS2, STK3, POLR2K, SPAG1, MIR4471, AP000424.2, PABPC1, AC027373.1, AP001330.1, NACA4P, FZD6, LOC105369147, CTHRC1, AP000428.2, ANGPT1, EMC2, LOC101927413, NUDCD1, ENY2, AC105177.1, UTP23, RAD21,
RAD21-AS1, MIR3610, MED30, TNFRSF11B, CCN3, DEPTOR, ENSG00000245330, SNTB1, ENSG00000272502, HAS2-AS1, LINC02855, AC108136.1, ZHX2, ENSG00000272384, TBC1D31, LOC124902101, ENSG00000253410, NTAQ1, ATAD2, FBXO32, AC135166.1, FAM91A1, TMEM65, LOC105375743, LINC00964,
SQLE, SQLE-DT, NSMCE2, WASHC5, ENSG00000253111, LINC02964, LRATD2, MYC, ENSG00000278324, RNU4-25P, ENSG00000278275, MIR1207, MIR1208, MIR7848, NDRG1, ST3GAL1, ENSG00000261220, ENSG00000289050, ZFAT, MIR30B, KHDRBS3, AC040914.1, ENSG00000280326, ENSG00000280035, ASTILCS,
TSNARE1, AC134682.1, ARC, ENSG00000289411, LY6K, LY6E, ENSG00000247317, LY6S-AS1, ZFP41, ENSG00000264668, MINCR, TOP1MT, RHPN1, RHPN1-AS1, MAFA, ZC3H3, RN7SKP175, AC067930.8, AC067930.3, GSDMD, MROH6, ENSG00000255050, NAPRT, ENSG00000279605, PYCR3,
ENSG00000181135, IQANK1, ENSG00000254973, NRBP2, OPLAH, MIR6847, CYC1, HGH1, HSF1, BOP1, AC233992.1, DGAT1, FBXL6, SLC52A2, TMEM276-ZFTRAF1, TMEM276, LRRC24, C8orf82, ZNF34, RPL8, MIR6850, ZNF16, DOCK8, AL158832.1, LOC124902108,
VLDLR, PUM3, ENSG00000289552, RFX3, ENSG00000232104, ENSG00000288963, CDC37L1, CDC37L1-DT, RCL1, INSL4, CD274, RIC1, INCR1, BRD10, MIR4665, LINC02851, DMAC1, LURAP1L, LURAP1L-AS1, NFIB, ENSG00000237137, BNC2, BNC2-AS1, CNTLN, ADAMTSL1,
SAXO1, RRAGA, HAUS6, PLIN2, AL391834.2, ENSG00000231909, AL591222.1, FOCAD-AS1, MIR31HG, TUBB8P1, RPL36AP34, C9orf72, LINGO2, AL162388.2, TOPORS, TZMP1, ENSG00000288684, NDUFB6, CHMP5, NFX1, NOL6, PRSS3P4, PRSS3, UBE2R2, RNU4ATAC11P,
MYORG, RPP25L, DCTN3, IL11RA, LOC730098, AL162231.2, ENSG00000261215, ENSG00000288583, AL589645.1, FANCG, ARHGEF39, TPM2, TMEM8B, HINT2, RNU4-53P, FBXO10, FRMPD1, TRMT10B, SLC25A51, RNU7-124P, SHB, ALDH1B1, IGFBPL1, ENSG00000236816, PIP5K1B,
ENSG00000288771, TJP2, APBA1, AL162412.1, CEMIP2, ABHD17B, C9orf85, GDA, LINC01504, ENSG00000288865, LOC101927234, LINC01474, TRPM6, CARNMT1, VPS13A-AS1, GNAQ, ENSG00000186940, TLE4, RASEF, AL499602.1, FRMD3, IDNK, NTRK2, GOLM1, GAS1,
LINC02872, ENSG00000237747, ENSG00000287750, LOC124902204, S1PR3, GADD45G, ENSG00000285907, SYK, ENSG00000229694, AL158071.4, AUH, ROR2, SPTLC1, ENSG00000290644, ENSG00000290645, NOL8, RPL21P86, SUSD3, PHF2, MIR548AU, BARX1, BARX1-DT, PTPDC1, LINC02603, PCAT7,
AOPEP, AL157936.1, AL807757.2, HSD17B3-AS1, RNU6-1160P, AL133477.3, HABP4, AL589843.1, ZNF510, CTSV, TSTD2, NCBP1, HEMGN, RNU6-918P, ANKS6, TGFBR1, AL359710.1, ENSG00000236763, ZNF189, MRPL50, RNF20, PGAP4, SMC2, NIPSNAP3A, CT70,
ENSG00000279609, KLF4, RPL31P43, CTNNAL1, TMEM245, PALM2AKAP2, RNU6-1039P, SVEP1, LPAR1, ZNF483, SUSD1, ENSG00000225513, PTBP3, SNX30, SNX30-DT, ZFP37, SLC31A2, PRPF4, CDC26, ENSG00000237073, AKNA, WHRN, TEX48, PAPPA, ENSG00000226604,
CDK5RAP2, C5, AL513122.2, STOM, LOC102723324, GGTA1, DAB2IP, NDUFA8, MORN5, LHX6, PTGS1, ZBTB6, ZBTB26, STRBP, LHX2-AS1, MIR181A2HG, ENSG00000289285, RABEPK, AL161731.1, ZBTB43, RALGPS1, ANGPTL2, LRSAM1, RPL12, TTC16,
PTRH1, SH2D3C, ST6GALNAC6, ST6GALNAC6-1, PIP5KL1, DPM2, NAIF1, AL360268.1, ENSG00000234771, DNM1, SLC27A4, TMSB4XP4, URM1, ODF2, GLE1, ENSG00000234705, PKN3, RN7SL560P, SPOUT1, ENSG00000204055, LINC01503, ENSG00000226355, AL391056.2, LOC105376292, C9orf50,
ENSG00000234789, PTGES, TOR1B, ENSG00000224988, FNBP1, ENSG00000289933, QRFP, ENSG00000236658, LAMC3, NUP214, FAM78A, PLPP7, ENSG00000289000, PRRC2B, ENSG00000288841, POMT1, RAPGEF1, MED27, TTF1, BARHL1, TSC1, GFI1B, MIR548AW, GTF3C5, LOC105376306,
RALGDS, ABO, SURF1, SURF2, SURF4, STKLD1, CACFD1, BRD3, WDR5, ENSG00000273249, LINC02907, PPP1R26, PAEP, CAMSAP1, UBAC1, LOC107987142, DNLZ, CARD9, ENSG00000289701, SNAPC4, PMPCA, ENTR1, SEC16A, C9orf163, MIR4673,
EGFL7, ENSG00000272679, ENSG00000273066, MAMDC4, C8G, ENSG00000148362, CLIC3, SAPCD2, DPP7, LRRC26, MIR3621, TMEM203, NDOR1, RNF224, TOR4A, EHMT1, ARRDC1-AS1, MT-TV, MT-RNR2, MT-TI, MT-TQ, MT-ND3, MT-ND4, MT-CO3, MT-TG,
MT-TR, MT-ND4L, PLCXD1, GTPBP6, SLC25A6, AKAP17A, ARSD, ENSG00000228459, PNPLA4, ENSG00000285679, RNU6-800P, HCCS, HCCS-DT, ARHGAP6, RAB9A, OFD1, TRAPPC2, GEMIN8, MOSPD2, FANCB, PIGA, ACE2, CA5B, ZRSR2, AP1S2,
TXLNG, RBBP7, NHS, SH3KBP1, EIF1AX, RPS6KA3, CNKSR2, LOC124905258, SMS, PRDX4, ACOT9, CXorf58, APOO, KLHL15, MAGEB2, MAGEB1, NR0B1, GK, TAB3, RPGR, AF241728.1, ENSG00000289127, ENSG00000235685, ATP6AP2, CXorf38,
MED14, ENSG00000234636, USP9X, ENSG00000223714, DDX3X, ENSG00000225238, CASK, FUNDC1, ENSG00000236751, NDUFB11, RBM10, CDK16, ZNF41, ENSG00000196741, ARAF, ENSG00000289890, TIMP1, ELK1, SLC38A5, FTSJ1, TBC1D25, RBM3, AC115618.1, WAS, SUV39H1,
AC231533.1, GLOD5, RNU6-29P, ACAA2P1, GATA1, PIM2, RNU6-722P, ENSG00000288908, PRAF2, WDR45, ENSG00000288053, ENSG00000280116, ENSG00000289245, PRICKLE3, SYP, CCDC22, ENSG00000230216, ENSG00000286181, ENSG00000290184, NUDT11, FAM156A, AL591212.1, SMC1A, RIBC1, HSD17B10,
ENSG00000235416, FAM120C, TSR2, APEX2, VCF2, SPIN3, SPIN4, AL034397.2, MIR223HG, HEPH, YIPF6, ENSG00000289038, STARD8, EFNB1, IGBP1, KIF4A, PDZD11, LOC105373244, TEX11, FOXO4, MED12, NLGN3, RHOG2P, OGT, ERCC6L,
CITED1, PHKA1, NAP1L2, ENSG00000278039, MIR374A, MIR545, ENSG00000277922, RLIM, PBDC1, SPRYD7P1, ATRX, ATP7A, ENSG00000248503, TAF9B, BRWD3, LOC124905202, SH3BGRL, HMGN5, ENSG00000271157, CSTF2, CENPI, TIMM8A, ARMCX3, ZMAT1, ARMCX5,
ARMCX5-GPRASP2, GPRASP3, BEX4, TCEAL8, SLC25A53, TSC22D3, PSMD10, ATG4A, NXT2, ACSL4, ENSG00000289365, ENSG00000289870, TMEM164, SNORD96B, ENSG00000241743, WDR44, IL13RA1, LONRF3, SLC25A43, SLC25A5, SLC25A5-AS1, STEEP1, SEPTIN6, RNF113A, NDUFA1,
ATP1B4, LAMP2, MCTS1, ENSG00000179101, MEMO1P4, CHCHD2P1, XIAP, STAG2, ENSG00000232412, ZDHHC9, ENSG00000235189, BCORL1, ELF4, ZNF280C, ENSG00000225046, SLC25A14, ENOX2, STK26, RAP2C, RAP2C-AS1, PHF6, LINC00629, RPL21P133, PABIR3, PABIR2,
RTL8C, RTL8A, SMIM10L2B, CT55, ENSG00000284994, ZNF449, ZNF75D, SAGE1, CT45A10, MMGT1, SLC9A6, ENSG00000231513, FHL1, MAP7D3, HTATSF1, RBMX, ENSG00000291054, MAGEC2, ENSG00000289591, MIR514B, EOLA1, ENSG00000241489, EOLA1-DT, EOLA2, EOLA2-DT,
CD99L2, RNU6-383P, GABRE, GABRQ, NSDHL, CETN2, ZNF185, TREX2, HAUS7, BCAP31, ENSG00000232725, IDH3G, SSR4, RENBP, MECP2, GDI1, PLXNA3, UBL4A, SLC10A3, RN7SL697P, FAM3A, DKC1, MPP1, SMIM9, CMC4,
BRCC3, MTCP1, VBP1, RAB39B, CLIC2, SPRY3, TMLHE, VAMP7, IL9R, UTY, LOC105377225
